Organism: Mus musculus
Source: miEAA, miRWalk GO mature

microRNAs (9):
- mmu-miR-9-5p
- mmu-miR-136-5p
- mmu-miR-541-5p
- mmu-miR-7b-5p
- mmu-miR-34b-5p
- mmu-miR-26a-5p
- mmu-miR-124-3p
- mmu-miR-24-3p
- mmu-miR-324-3p

microRNA set: GO0006635 fatty acid beta oxidation
